NUP88
Homo sapiens, miEAA, NPInter precursor

microRNAs (5):
hsa-mir-320a, hsa-mir-148a, hsa-mir-421, hsa-mir-181c, hsa-mir-148b
